Organism: Sus scrofa
Source: Gene Ontology annotations
Aspect: biological process
Evidence codes: IBA biological aspect of ancestor; IEA electronic annotation

Genes annotated directly (3):
- CPSF6 (cleavage and polyadenylation specific factor 6): involved in, IEA
- LYZL6 (lysozyme like 6): involved in, IEA
- NINJ1 (ninjurin 1): involved in, IBA; IEA

Further genes annotated to more specific terms (1):
- GBP1 (guanylate binding protein 1)

GO term: cytolysis
The rupture of cell membranes and the loss of cytoplasm.
Identifier: GO:0019835
Parent terms: is a cellular process
Child terms with annotated genes: cytolysis in another organism (1)
